Uncomplicated pyelonephritis
Homo sapiens, DisGeNET, all sources

UMLS: C4524264
Class: Disease or Syndrome

Score below 0.1, mostly text-mined (10):
- ACP3 (acid phosphatase 3)
- NPHS1 (NPHS1 adhesion molecule, nephrin)
- REG3A (regenerating family member 3 alpha)
- ASAP2 (ArfGAP with SH3 domain, ankyrin repeat and PH domain 2)
- MRPS30 (mitochondrial ribosomal protein S30)
- PAPOLA (poly(A) polymerase alpha)
- PDAP1 (PDGFA associated protein 1)
- TUSC2 (tumor suppressor 2, mitochondrial calcium regulator)
- ASAP1 (ArfGAP with SH3 domain, ankyrin repeat and PH domain 1)
- MTPAP (mitochondrial poly(A) polymerase)
